GO term: response to mitotic cell cycle spindle assembly checkpoint signaling
Species: Candida dubliniensis CD36
Database: Gene Ontology annotations
Description: A process that occurs in response to signals generated as a result of mitotic cell cycle spindle assembly checkpoint signaling.
Identifier: GO:0072479
Synonyms: mitotic cell cycle spindle assembly checkpoint effector process; response to signal involved in mitotic cell cycle spindle assembly checkpoint
Parent terms: is a response to mitotic spindle checkpoint signaling; is a response to spindle assembly checkpoint signaling
Child terms with annotated genes: positive regulation of mitotic sister chromatid biorientation (6)
Aspect: biological process
Evidence codes: IEA electronic annotation

Genes annotated directly (1):
- CDC14 (phosphoprotein phosphatase): acts upstream of or within, IEA

Further genes annotated to more specific terms (5):
CDC28 CDC5 CLB2 CLB4 IPL1
